Cell type: CD4 T cells, Colon
Species: Homo sapiens
Database: singleCellBase
Subtypes: CD4 activated; CD4 naive T cells; CD4+ activated T cells; Follicular helper cells; Central memory T cells; Th17; Th1
Papers: High-dimensional cytometric analysis of colorectal cancer reveals novel mediators of antitumour immunity | Mucosal Profiling of Pediatric-Onset Colitis and IBD Reveals Common Pathogenics and Therapeutic Pathways | Distinct microbial and immune niches of the Human colon
Tissue: Colon

Markers, PMID 31270164 (1):
- CD4 (CD4 molecule)

Markers, PMID 31730855 (37):
CCR7, CD28, CTLA4, GK, MALAT1, RNF19A, TRAT1, JUNB, TSHZ2, FYB1, CCR4, ICOS, DDIT4, NR3C1, IL6ST, SARAF, METTL8, ITM2A, CD4, ARID5B, GPR183, SLC2A3, CMTM8, AP3M2, PASK,
FAAH2, DUSP5, SPOCK2, RILPL2, YPEL5, RNASET2, FXYD5, SRGN, SOCS3, CXCR5, NDUFV2, TNIK

Markers, PMID 31730855 (38):
CCR7, EEF1B2, EEF1G, KLF2, LDHB, LEF1, RPL, RPL11, RPL13, RPL14, RPL18A, RPL19, RPL21, RPL22, RPL29, RPL3, RPL30, RPL32, RPL34, RPL35A, RPL39, RPL5, RPL7, RPL9, RPS10,
RPS12, RPS13, RPS14, RPS18, RPS23, RPS25, RPS27A, RPS3A, RPS5, RPS6, RPS8, RPS9, TMSB10

Markers, PMID 31730855 (38):
RPS9, KLF2, RPL14, RPL18A, RPL29, RPS3A, RPS6, RPS27A, RPS5, LDHB, RPL13, RPS8, RPL21, RPL11, CCR7, TMSB10, EEF1G, LEF1, RPS18, RPL22, RPL7, RPS25, RPL5, RPS23, RPL3,
RPL, RPL32, RPS10, RPL34, RPS12, RPL30, RPL9, RPS14, RPL19, RPS13, RPL39, RPL35A, EEF1B2

Markers, PMID 31730855 (37):
- AP3M2 (adaptor related protein complex 3 subunit mu 2)
- ARID5B (AT-rich interaction domain 5B)
- CCR4 (C-C motif chemokine receptor 4)
- CCR7 (C-C motif chemokine receptor 7)
- CD28 (CD28 molecule)
- CD4 (CD4 molecule)
- CMTM8 (CKLF like MARVEL transmembrane domain containing 8)
- CTLA4 (cytotoxic T-lymphocyte associated protein 4)
- CXCR5 (C-X-C motif chemokine receptor 5)
- DDIT4 (DNA damage inducible transcript 4)
- DUSP5 (dual specificity phosphatase 5)
- FAAH2 (fatty acid amide hydrolase 2)
- FXYD5 (FXYD domain containing ion transport regulator 5)
- FYB1 (FYN binding protein 1)
- GK (glycerol kinase)
- GPR183 (G protein-coupled receptor 183)
- ICOS (inducible T cell costimulator)
- IL6ST (interleukin 6 cytokine family signal transducer)
- ITM2A (integral membrane protein 2A)
- JUNB (JunB proto-oncogene, AP-1 transcription factor subunit)
- MALAT1 (metastasis associated lung adenocarcinoma transcript 1)
- METTL8 (methyltransferase 8, tRNA N3-cytidine)
- NDUFV2 (NADH:ubiquinone oxidoreductase core subunit V2)
- NR3C1 (nuclear receptor subfamily 3 group C member 1)
- PASK (PAS domain containing serine/threonine kinase)
- RILPL2 (Rab interacting lysosomal protein like 2)
- RNASET2 (ribonuclease T2)
- RNF19A (ring finger protein 19A, RBR E3 ubiquitin protein ligase)
- SARAF (store-operated calcium entry associated regulatory factor)
- SLC2A3 (solute carrier family 2 member 3)
- SOCS3 (suppressor of cytokine signaling 3)
- SPOCK2 (SPARC (osteonectin), cwcv and kazal like domains proteoglycan 2)
- SRGN (serglycin)
- TNIK (TRAF2 and NCK interacting kinase)
- TRAT1 (T cell receptor associated transmembrane adaptor 1)
- TSHZ2 (teashirt zinc finger homeobox 2)
- YPEL5 (yippee like 5)

Markers, PMID 32066951 (2):
- CXCR5 (C-X-C motif chemokine receptor 5)
- ICOS (inducible T cell costimulator)

Markers, PMID 32066951 (2):
CCR7, SELL

Markers, PMID 32066951 (3):
- CCL20 (C-C motif chemokine ligand 20)
- CCR6 (C-C motif chemokine receptor 6)
- IL22 (interleukin 22)

Markers, PMID 32066951 (2):
- CXCR3 (C-X-C motif chemokine receptor 3)
- IFNG (interferon gamma)
